GO0043067 regulation of programmed cell death
Rattus norvegicus, miEAA, miRWalk GO mature

microRNAs (3):
rno-miR-1-3p, rno-miR-15b-5p, rno-miR-16-5p
